# SREBP-SCAP complex retention in endoplasmic reticulum

Organism: Canis lupus familiaris
Source: Gene Ontology annotations
Aspect: biological process
Evidence codes: IEA electronic annotation

Any process in which the SREBP-SCAP complex is maintained in the endoplasmic reticulum and prevented from moving elsewhere. The SREBP-SCAP complex is formed by the association of sterol regulatory element binding protein (SREBP) and SREBP-cleavage-activating protein (SCAP). In the absence of sterols, the SREBP-SCAP complex is packaged into COPII vesicles and travels to the Golgi apparatus to be processed. In the presence of sterols, the complex binds ER-resident proteins such as INSIG, which retain the complex in the ER.

Genes annotated directly (2):
- INSIG1 (insulin induced gene 1): involved in, IEA
- INSIG2 (insulin induced gene 2): involved in, IEA

Identifier: GO:0036316
Parent terms: is a maintenance of protein localization in endoplasmic reticulum; is a negative regulation of SREBP signaling pathway; part of cellular response to sterol
